Compound: WAY-324211
Species: Homo sapiens
Database: Probes & Drugs

Targets (7):
- GAA (alpha glucosidase): biochemical pActivity 4.55
- ALDH1A1 (aldehyde dehydrogenase 1 family member A1): biochemical pActivity 4.75
- GLA (galactosidase alpha): biochemical pActivity 4.6
- FFP: biochemical pActivity 4.1
- KDM4E (lysine demethylase 4E): biochemical pActivity 4.5
- MAPK1 (mitogen-activated protein kinase 1): biochemical pActivity 4.4
- RORC (RAR related orphan receptor C): biochemical pActivity 5.05
